# arachidonic acid metabolic process (GO:0019369)

Organism: Homo sapiens
Source: miEAA, GO Annotations indirect mature

microRNAs (274):
hsa-let-7a-2-3p, hsa-let-7g-3p, hsa-miR-1-3p, hsa-miR-10a-5p, hsa-miR-1205, hsa-miR-1207-5p, hsa-miR-1226-3p, hsa-miR-1228-3p, hsa-miR-124-3p, hsa-miR-1247-3p, hsa-miR-1253, hsa-miR-127-3p, hsa-miR-1270, hsa-miR-1277-5p, hsa-miR-1293, hsa-miR-1302, hsa-miR-132-3p, hsa-miR-1321, hsa-miR-139-3p, hsa-miR-141-3p, hsa-miR-142-3p, hsa-miR-146b-5p, hsa-miR-148a-5p, hsa-miR-148b-5p, hsa-miR-155-5p,
hsa-miR-1587, hsa-miR-181a-2-3p, hsa-miR-181a-5p, hsa-miR-1827, hsa-miR-185-5p, hsa-miR-186-5p, hsa-miR-187-5p, hsa-miR-1909-3p, hsa-miR-190a-3p, hsa-miR-1911-3p, hsa-miR-1913, hsa-miR-193b-3p, hsa-miR-195-5p, hsa-miR-200a-3p, hsa-miR-200a-5p, hsa-miR-200b-5p, hsa-miR-200c-5p, hsa-miR-203a-3p, hsa-miR-204-3p, hsa-miR-205-5p, hsa-miR-208a-5p, hsa-miR-208b-5p, hsa-miR-211-3p, hsa-miR-2114-5p, hsa-miR-2115-3p,
hsa-miR-218-5p, hsa-miR-219b-3p, hsa-miR-221-3p, hsa-miR-223-5p, hsa-miR-24-3p, hsa-miR-25-5p, hsa-miR-26b-5p, hsa-miR-27a-3p, hsa-miR-27b-3p, hsa-miR-302a-5p, hsa-miR-302f, hsa-miR-30a-5p, hsa-miR-30c-5p, hsa-miR-3127-5p, hsa-miR-3136-5p, hsa-miR-3147, hsa-miR-3148, hsa-miR-3154, hsa-miR-3157-5p, hsa-miR-3177-5p, hsa-miR-3185, hsa-miR-3192-5p, hsa-miR-3200-5p, hsa-miR-320a-3p, hsa-miR-320b,
hsa-miR-320c, hsa-miR-320d, hsa-miR-324-3p, hsa-miR-335-5p, hsa-miR-338-3p, hsa-miR-340-5p, hsa-miR-342-3p, hsa-miR-3620-5p, hsa-miR-363-5p, hsa-miR-3665, hsa-miR-369-3p, hsa-miR-374a-5p, hsa-miR-374b-5p, hsa-miR-377-3p, hsa-miR-377-5p, hsa-miR-3908, hsa-miR-3924, hsa-miR-3929, hsa-miR-3942-5p, hsa-miR-3976, hsa-miR-410-3p, hsa-miR-423-3p, hsa-miR-423-5p, hsa-miR-4251, hsa-miR-4259,
hsa-miR-4264, hsa-miR-4270, hsa-miR-4279, hsa-miR-4284, hsa-miR-4298, hsa-miR-4310, hsa-miR-4314, hsa-miR-4329, hsa-miR-4429, hsa-miR-4432, hsa-miR-4437, hsa-miR-4439, hsa-miR-4441, hsa-miR-4478, hsa-miR-4483, hsa-miR-4484, hsa-miR-4485-5p, hsa-miR-449c-5p, hsa-miR-450b-3p, hsa-miR-4510, hsa-miR-4513, hsa-miR-4514, hsa-miR-451b, hsa-miR-4521, hsa-miR-4537,
hsa-miR-455-3p, hsa-miR-4646-5p, hsa-miR-4649-3p, hsa-miR-4668-5p, hsa-miR-4670-3p, hsa-miR-4674, hsa-miR-4683, hsa-miR-4690-5p, hsa-miR-4691-3p, hsa-miR-4692, hsa-miR-4695-5p, hsa-miR-4696, hsa-miR-4703-5p, hsa-miR-4706, hsa-miR-4711-5p, hsa-miR-4713-3p, hsa-miR-4722-5p, hsa-miR-4733-3p, hsa-miR-4733-5p, hsa-miR-4736, hsa-miR-4738-3p, hsa-miR-4739, hsa-miR-4747-5p, hsa-miR-4753-5p, hsa-miR-4755-3p,
hsa-miR-4756-5p, hsa-miR-4763-3p, hsa-miR-4766-3p, hsa-miR-4768-3p, hsa-miR-4768-5p, hsa-miR-4781-3p, hsa-miR-4786-3p, hsa-miR-484, hsa-miR-485-5p, hsa-miR-488-3p, hsa-miR-5007-5p, hsa-miR-501-3p, hsa-miR-5011-5p, hsa-miR-502-3p, hsa-miR-505-5p, hsa-miR-506-5p, hsa-miR-511-3p, hsa-miR-511-5p, hsa-miR-513a-5p, hsa-miR-5196-5p, hsa-miR-519a-3p, hsa-miR-519b-3p, hsa-miR-519c-3p, hsa-miR-541-3p, hsa-miR-548an,
hsa-miR-548av-3p, hsa-miR-548e-5p, hsa-miR-552-3p, hsa-miR-5580-3p, hsa-miR-5588-3p, hsa-miR-5681a, hsa-miR-5690, hsa-miR-5692a, hsa-miR-5692b, hsa-miR-5692c, hsa-miR-574-5p, hsa-miR-6086, hsa-miR-6127, hsa-miR-6129, hsa-miR-6130, hsa-miR-6132, hsa-miR-6133, hsa-miR-6134, hsa-miR-619-5p, hsa-miR-620, hsa-miR-622, hsa-miR-624-3p, hsa-miR-627-3p, hsa-miR-634, hsa-miR-638,
hsa-miR-6499-3p, hsa-miR-6501-3p, hsa-miR-6506-5p, hsa-miR-6509-3p, hsa-miR-6512-3p, hsa-miR-6516-5p, hsa-miR-654-5p, hsa-miR-655-5p, hsa-miR-661, hsa-miR-665, hsa-miR-6720-5p, hsa-miR-6722-3p, hsa-miR-6728-3p, hsa-miR-6730-5p, hsa-miR-6742-3p, hsa-miR-6745, hsa-miR-6746-5p, hsa-miR-6748-5p, hsa-miR-6754-5p, hsa-miR-6756-5p, hsa-miR-6757-5p, hsa-miR-6758-3p, hsa-miR-6760-3p, hsa-miR-6761-5p, hsa-miR-6766-5p,
hsa-miR-6768-3p, hsa-miR-6769a-5p, hsa-miR-6769b-5p, hsa-miR-6770-5p, hsa-miR-6771-5p, hsa-miR-6776-5p, hsa-miR-6778-3p, hsa-miR-6783-5p, hsa-miR-6800-5p, hsa-miR-6802-5p, hsa-miR-6808-5p, hsa-miR-6809-3p, hsa-miR-6825-5p, hsa-miR-6830-3p, hsa-miR-6833-3p, hsa-miR-6836-5p, hsa-miR-6840-3p, hsa-miR-6849-3p, hsa-miR-6855-3p, hsa-miR-6857-3p, hsa-miR-6867-5p, hsa-miR-6873-3p, hsa-miR-6873-5p, hsa-miR-6874-3p, hsa-miR-6880-5p,
hsa-miR-6884-5p, hsa-miR-6885-3p, hsa-miR-6886-3p, hsa-miR-6893-5p, hsa-miR-7-5p, hsa-miR-7106-5p, hsa-miR-7151-5p, hsa-miR-7157-5p, hsa-miR-7160-3p, hsa-miR-7160-5p, hsa-miR-7162-3p, hsa-miR-7515, hsa-miR-766-5p, hsa-miR-769-3p, hsa-miR-7855-5p, hsa-miR-7977, hsa-miR-8060, hsa-miR-9-3p, hsa-miR-9-5p, hsa-miR-92b-3p, hsa-miR-93-5p, hsa-miR-938, hsa-miR-940, hsa-miR-9500
